Organism: Homo sapiens
Source: SignatureDB (Staudt laboratory)

Genes (326):
- AAK1
- ASIC2
- ACTL6B
- ADAM22
- ADAM23
- ADCY1
- ADCY2
- ETNPPL
- AK5
- ALDOC
- AMPH
- ANK2
- ANK3
- APBA2
- APC2
- APLP1
- AQP4
- ARHGDIG
- ARHGEF4
- ARHGEF9
- ARNT2
- ARPP19
- ARPP21
- ASTN1
- ATP1A2
- ATP1A3
- ATP1B2
- ATP2B2
- ATP6V1G2
- ATP8A2
- ATP9A
- B3GAT1
- BAALC
- ADGRB2
- ADGRB3
- BCAN
- BCAS1
- BEX1
- BSN
- C14orf132
- BMERB1
- MIR9-1HG
- STUM
- CA10
- CA11
- CABP1
- CACNG3
- CALM1
- CALY
- CAMK2A
- CAMK2B
- CAMK2N1
- CAMKV
- CAMTA1
- CAP2
- CCK
- CELSR2
- CHD5
- CHN1
- CKB
- CKMT1B
- CLCN4
- CLIP3
- CNP
- CNTN2
- COBL
- COPG2IT1
- CORO2B
- CPE
- CPNE6
- CRYM
- CSPG5
- CTNNA2
- CTNND2
- CYP46A1
- DAAM2
- BRINP1
- DBNDD2
- DCLK1
- DIRAS2
- DKK3
- DLGAP2
- DNAJC6
- DNM1
- DNM3
- DOCK3
- DOCK4
- DPP6
- DTNA
- DYNC1I1
- EEF1A2
- ELAVL4
- ENC1
- EPB41L1
- EPB41L3
- ERBB4
- FA2H
- FABP7
- FAIM2
- FAM107A
- FAM131B
- BRINP2
- FEZ1
- FGF1
- FGFR2
- FOXG1
- FSD1
- FUT9
- FXYD7
- GABBR1
- GABBR2
- GABRA1
- GABRB1
- GAD1
- GAP43
- GAS7
- GDF1
- GFAP
- GLRB
- GNAO1
- GNG3
- GPM6A
- GPM6B
- GPR162
- GPR37
- GPRC5B
- GRIA2
- GRIK2
- GRM3
- NSG2
- HPCA
- HSPA2
- INA
- INPP5F
- ITPKA
- KALRN
- KCNB1
- KCNK1
- KCNQ2
- KHDRBS3
- BTBD8
- SHISAL1
- KIF1B
- KIF3C
- KIF5C
- KLC1
- KLK6
- L1CAM
- LARP6
- LGI1
- LHX2
- LMO3
- LOC157627
- LOC342918
- LOC728392
- ADGRL1
- ADGRL3
- PLPPR4
- LRRTM2
- MAG
- MAGI2
- MAP1A
- MAP1B
- MAP6D1
- MAPK8IP2
- MAPT
- MAST1
- MBP
- MCF2L
- MLLT11
- MOBP
- MOG
- MT3
- MYT1L
- NACAD
- NAP1L2
- NAP1L3
- NAV3
- NCAM1
- NCAN
- NCDN
- NDRG4
- NEBL
- NEFL
- NEFM
- NELL2
- NFASC
- NLGN4X
- NMNAT2
- NOVA1
- NPTX1
- NPTXR
- NRCAM
- NRN1
- NRXN1
- NRXN2
- NRXN3
- NSF
- NTRK2
- NUAK1
- OGDHL
- OLFM1
- OLIG2
- OMG
- OPCML
- OSBPL1A
- PAQR6
- PCDH9
- PCDHGA11
- PCDHGA2
- PCDHGC3
- PCLO
- PCP4
- PCSK1N
- PEG3
- PFN2
- PGBD5
- PHYHIP
- PKP4
- PLEKHB1
- PLLP
- PLP1
- PLXNB1
- PLXNB3
- PMP2
- PNMA2
- PNMA8A
- PPFIA4
- PPP2R2B
- PREPL
- PRKAR1B
- LZTS3
- PRUNE2
- PSD3
- PTN
- PTPRD
- PTPRN2
- PTPRZ1
- QDPR
- QKI
- RAB3A
- RAB6B
- RALYL
- RBFOX1
- RCAN2
- REEP1
- REEP2
- RFPL1S
- RGS4
- RGS7
- RIMS3
- RNFT2
- RPH3A
- RTN1
- RTN3
- RUFY3
- RUNDC3A
- S100B
- SCG2
- SCG3
- SCG5
- SCHIP1
- SCN2A
- SCN3B
- SCRG1
- SEPTIN4
- SEPTIN8
- SELENOW
- SERPINI1
- SEZ6L2
- SH3GL2
- SH3GL3
- SHC3
- SIPA1L1
- SLC12A5
- SLC17A7
- SLC1A3
- SLC22A17
- SLC6A1
- SLC8A2
- SLITRK5
- SNAP25
- SNAP91
- SNCB
- SNPH
- SOBP
- SOX10
- SPP1
- SPTBN4
- SRGAP3
- ST18
- STMN2
- STMN4
- STXBP1
- SULT4A1
- SV2A
- SV2B
- SYBU
- SYN1
- SYNGR1
- SYNGR3
- SYP
- SYT1
- SYT11
- TAGLN3
- TCEAL2
- THRA
- THY1
- TMEM59L
- SYNDIG1
- TPPP
- TRIL
- TRIM2
- TRIM9
- TSPAN7
- TTYH1
- TUBB2A
- TUBB2B
- TUBB4A
- TYRO3
- UCHL1
- VSNL1
- WASF3
- YWHAH
- ZIC1
- ZNF365

Gene set: CNS PNS NODE1663
